# regulation of cytokinesis

Organism: Sus scrofa
Source: Gene Ontology annotations
Aspect: biological process
Evidence codes: IBA biological aspect of ancestor; IEA electronic annotation; ISS sequence or structural similarity

Any process that modulates the frequency, rate or extent of the division of the cytoplasm of a cell and its separation into two daughter cells.

Genes annotated directly (9):
- A0A287AFW9: involved in, IBA
- AURKA (aurora kinase A): involved in, IBA
- AURKB (aurora kinase B): involved in, IBA
- BCL2L1 (BCL2 like 1): involved in, ISS
- BECN1 (beclin 1): involved in, IEA; ISS
- KLHL9 (kelch like family member 9): involved in, IBA; IEA
- PIK3C3 (phosphatidylinositol 3-kinase catalytic subunit type 3): involved in, IEA; ISS
- RAB11FIP3 (RAB11 family interacting protein 3): involved in, IBA; IEA
- ZFYVE26 (zinc finger FYVE-type containing 26): involved in, IBA; IEA

Genes annotated directly: involved in, IEA (19):
- AHCTF1 (AT-hook containing transcription factor 1)
- BIRC6 (baculoviral IAP repeat containing 6)
- CCDC66 (coiled-coil domain containing 66)
- CCP110 (centriolar coiled-coil protein 110)
- CETN2 (centrin 2)
- FSD1 (fibronectin type III and SPRY domain containing 1)
- GIT1 (GIT ArfGAP 1)
- KIF20A (kinesin family member 20A)
- KLHL13 (kelch like family member 13)
- PDXP (pyridoxal phosphatase)
- PIK3R4 (phosphoinositide-3-kinase regulatory subunit 4)
- PIN1 (peptidylprolyl cis/trans isomerase, NIMA-interacting 1)
- PLK1 (polo like kinase 1)
- PLK3 (polo like kinase 3)
- PRC1 (protein regulator of cytokinesis 1)
- RAB11A (RAB11A, member RAS oncogene family)
- SETD2 (SET domain containing 2, histone lysine methyltransferase)
- SH3GLB1 (SH3 domain containing GRB2 like, endophilin B1)
- UVRAG (UV radiation resistance associated)

Further genes annotated to more specific terms (33):
- CDC14B (cell division cycle 14B)
- KIF20B (kinesin family member 20B)
- E2F7 (E2F transcription factor 7)
- E2F8 (E2F transcription factor 8)
- DRD3 (dopamine receptor D3)
- NUP62 (nucleoporin 62)
- CIT (citron rho-interacting serine/threonine kinase)
- CDC6 (cell division cycle 6)
- GIPC1 (GIPC PDZ domain containing family member 1)
- PKN2 (protein kinase N2)
- MAP10 (microtubule associated protein 10)
- CUL3 (cullin 3)
- CENPV (centromere protein V)
- ARF6 (ADP ribosylation factor 6)
- CSPP1 (centrosome and spindle pole associated protein 1)
- RHOA (ras homolog family member A)
- EXOC7 (exocyst complex component 7)
- WNK1 (WNK lysine deficient protein kinase 1)
- MAP9 (microtubule associated protein 9)
- TAS1R2 (taste 1 receptor member 2)
- DCDC1 (doublecortin domain containing 1)
- PKP4 (plakophilin 4)
- ANKRD53 (ankyrin repeat domain 53)
- VPS4A (vacuolar protein sorting 4 homolog A)
- ZFYVE19 (zinc finger FYVE-type containing 19)
- KIF14 (kinesin family member 14)
- RXFP3 (relaxin family peptide receptor 3)
- PRKCE (protein kinase C epsilon)
- CDC42 (cell division cycle 42)
- CXCR5 (C-X-C motif chemokine receptor 5)
- RACGAP1 (Rac GTPase activating protein 1)
- SSTR5 (somatostatin receptor 5)
- SPAST (spastin)

Identifier: GO:0032465
Synonyms: regulation of cell cycle cytokinesis
Parent terms: is a regulation of cell cycle process; is a regulation of cell division
Regulates: regulates cytokinesis
Child terms with annotated genes: negative regulation of cytokinesis (5); positive regulation of cytokinesis (29); regulation of mitotic cytokinesis (10)
